# negative regulation of osteoblast proliferation

Organism: Bos taurus
Source: Gene Ontology annotations
Aspect: biological process
Evidence codes: IEA electronic annotation

Any process that stops, prevents or reduces the rate or extent of osteoblast proliferation.

Genes annotated directly: involved in, IEA (8):
SMAD3, MN1, A0AAF6ZDH4, GDPD2, PLXNB1, EIF2AK2, NELL1, GREM1

Identifier: GO:0033689
Synonyms: down regulation of osteoblast proliferation; down-regulation of osteoblast proliferation; downregulation of osteoblast proliferation
Parent terms: is a negative regulation of cell population proliferation; is a regulation of osteoblast proliferation
Regulates: negatively regulates osteoblast proliferation
